fungal-type vacuole
Saccharomyces cerevisiae S288C, Gene Ontology annotations

A vacuole that has both lytic and storage functions. The fungal vacuole is a large, membrane-bounded organelle that functions as a reservoir for the storage of small molecules (including polyphosphate, amino acids, several divalent cations (e.g. calcium), other ions, and other small molecules) as well as being the primary compartment for degradation. It is an acidic compartment, containing an ensemble of acid hydrolases. At least in S. cerevisiae, there are indications that the morphology of the vacuole is variable and correlated with the cell cycle, with logarithmically growing cells having a multilobed, reticulated vacuole, while stationary phase cells contain a single large structure.

Identifier: GO:0000324
Synonyms: vacuole, cell cycle-correlated morphology
Parent terms: is a storage vacuole; is a lytic vacuole
Child terms with annotated genes: fungal-type vacuole lumen (16); fungal-type vacuole membrane (225)
Aspect: cellular component
Evidence codes: HDA high-throughput direct assay; IBA biological aspect of ancestor; IDA direct assay; IEA electronic annotation; IMP mutant phenotype; NAS non-traceable author statement; TAS traceable author statement

Genes annotated directly (279):
- YNL320W: located in, HDA PMID:26928762
- YIL067C: located in, HDA PMID:14562095
- MCD4: located in, IDA PMID:10514566
- ERV25: located in, HDA PMID:26928762
- VTH2: located in, HDA PMID:26928762
- VSB1: located in, HDA PMID:14562095; HDA PMID:26928762
- YDL211C: located in, HDA PMID:14562095
- CTS1: located in, HDA PMID:26928762
- AVT3: located in, IDA PMID:27246536
- FCY22: located in, HDA PMID:26928762
- STE6: located in, HDA PMID:26928762
- SVS1 (Svs1p): located in, HDA PMID:14562095
- RER1: located in, IDA PMID:22761830
- PPN1: is active in, IBA | located in, HDA PMID:26928762
- PFA3 (palmitoyltransferase PFA3): located in, HDA PMID:14562095; IDA PMID:16301533; IMP PMID:16301533; HDA PMID:26928762
- LCL2: located in, HDA PMID:26928762
- ENO1: located in, IDA PMID:16565073
- TDA6: located in, HDA PMID:26928762
- YDR415C: located in, HDA PMID:26928762
- ECM7: located in, HDA PMID:26928762
- YNL019C: located in, HDA PMID:26928762
- AXL2: located in, HDA PMID:26928762
- CWH41: located in, HDA PMID:26928762
- AKR2: located in, HDA PMID:26928762
- PDR10: located in, HDA PMID:26928762
- VMA11: located in, IDA PMID:11853670; IEA
- DAL5: located in, HDA PMID:26928762
- YNR061C: located in, HDA PMID:14562095; IDA PMID:23708375
- KTR1: located in, HDA PMID:26928762
- STL1: located in, HDA PMID:26928762
- BXI1: located in, HDA PMID:14562095; IDA PMID:21673659; IDA PMID:21673967; HDA PMID:26928762
- HXT9: located in, HDA PMID:26928762
- YNL115C: located in, HDA PMID:14562095
- PIR5: located in, HDA PMID:26928762
- AVT1: located in, IDA PMID:11274162; IDA PMID:27246536
- ATG27: located in, HDA PMID:26928762
- MUP1: located in, HDA PMID:26928762
- PHO84: located in, HDA PMID:26928762
- TIR1: located in, HDA PMID:26928762
- SUR1: located in, HDA PMID:26928762
- MDM1: located in, HDA PMID:26928762
- RIO1: located in, IDA PMID:30011030
- KTR6: located in, HDA PMID:26928762
- THI72: located in, HDA PMID:26928762
- IRC18: located in, HDA PMID:26928762
- PAU4: located in, HDA PMID:26928762
- TOS7: located in, HDA PMID:14562095
- CIS3: located in, HDA PMID:26928762
- INA1: located in, HDA PMID:26928762
- MNT3: located in, HDA PMID:26928762
- ANS1: located in, HDA PMID:26928762
- MET5: located in, HDA PMID:26928762
- RNY1: located in, IDA PMID:24102742
- FUR4: located in, HDA PMID:26928762
- CLA4 (serine/threonine protein kinase CLA4): located in, IDA PMID:19218422
- ATO2: located in, HDA PMID:26928762
- YPT7: located in, IDA PMID:11853670
- TRE1: is active in, IBA | located in, IDA PMID:16456538; HDA PMID:26928762
- EGT2: located in, HDA PMID:26928762
- AQR1: located in, HDA PMID:26928762
- SSP120: located in, HDA PMID:26928762
- YIL089W: located in, HDA PMID:26928762
- GAS4: located in, HDA PMID:26928762
- SRL1: located in, HDA PMID:14562095
- ARN2: located in, HDA PMID:26928762
- TRX2: located in, NAS PMID:9015301
- EXG1: located in, HDA PMID:26928762
- TRX1: located in, NAS PMID:9015301
- YHR173C: located in, HDA PMID:26928762
- ERS1: is active in, IBA | located in, IDA PMID:15885099; IDA PMID:27142334
- KNH1: located in, HDA PMID:26928762
- NRK1: located in, HDA PMID:26928762
- PAU1: located in, HDA PMID:26928762
- GEF1: located in, IDA PMID:17662057
- YFL040W: located in, HDA PMID:26928762
- AIM20: located in, HDA PMID:14562095
- YMR247W-A: located in, HDA PMID:26928762
- CCC1: is active in, IDA PMID:34203091 | located in, IDA PMID:23708375
- ECM38: is active in, IBA | located in, IDA PMID:6143574
- FPS1: located in, HDA PMID:14562095; HDA PMID:26928762
- RTC1: located in, HDA PMID:14562095
- NCA3: located in, HDA PMID:26928762
- COS3: located in, HDA PMID:14562095; IDA PMID:14718542; HDA PMID:26928762
- YLR001C: located in, HDA PMID:26928762
- COS4 (Cos4p): located in, HDA PMID:14562095; HDA PMID:26928762
- PRM1: located in, HDA PMID:26928762
- FUI1: located in, HDA PMID:26928762
- SMN1: located in, HDA PMID:14562095; HDA PMID:26928762
- PRM6: located in, HDA PMID:26928762
- FRE3: located in, HDA PMID:26928762
- KRE1: located in, HDA PMID:26928762
- RAX1 (Rax1p): located in, HDA PMID:26928762
- YLR046C: located in, HDA PMID:26928762
- PRM4: located in, HDA PMID:26928762
- PAU23: located in, HDA PMID:26928762
- ERV2: located in, HDA PMID:26928762
- COS5: located in, HDA PMID:14562095
- PRC1: is active in, IBA | located in, HDA PMID:14562095; IDA PMID:23708375
- HXT14 (Hxt14p): located in, HDA PMID:26928762
- DDR2: located in, HDA PMID:14562095; HDA PMID:26928762
- ATG42: is active in, IBA | located in, HDA PMID:14562095; HDA PMID:26928762
- SIT1: located in, HDA PMID:26928762
- COT1: located in, IDA PMID:9712830
- WSC2: located in, HDA PMID:26928762
- SUC2: located in, HDA PMID:26928762
- KEX1 (serine-type carboxypeptidase): located in, HDA PMID:26928762
- PHS1: located in, HDA PMID:14562095; HDA PMID:14690591; IDA PMID:23708375
- YBT1: located in, IDA PMID:9182565
- YJL132W (uncharacterized protein): located in, HDA PMID:26928762
- CPR2: located in, HDA PMID:26928762
- TDA7: located in, HDA PMID:14562095; IDA PMID:23708375
- ATH1: located in, IMP PMID:7502577
- ECM14: is active in, HDA PMID:14562095; HDA PMID:26928762
- ARN1: located in, HDA PMID:26928762
- GDT1: located in, HDA PMID:14562095; IDA PMID:23708375
- OPT2: located in, HDA PMID:26928762
- VNX1: located in, IDA PMID:17588950
- SMA2: located in, HDA PMID:26928762
- ENO2: located in, IDA PMID:16565073
- MKC7: located in, HDA PMID:26928762
- YVC1: located in, IDA PMID:11427713; IDA PMID:11781332
- DSE2: located in, HDA PMID:26928762
- FET3: located in, HDA PMID:26928762
- COS8: located in, HDA PMID:26928762
- CSI2 (Csi2p): is active in, IBA | located in, HDA PMID:14562095; IDA PMID:15282802; HDA PMID:26928762
- YLR406C-A (uncharacterized protein): located in, HDA PMID:26928762
- FEN2: located in, HDA PMID:26928762
- FLC1: located in, HDA PMID:14562095
- FMP42: located in, HDA PMID:14562095
- FIT2: located in, HDA PMID:26928762
- WSS1: located in, IDA PMID:26349035
- PPN2: located in, HDA PMID:14562095; IDA PMID:23708375
- PAU15: located in, HDA PMID:26928762
- SMF1 (divalent metal ion transporter SMF1): located in, HDA PMID:26928762
- NCW2: located in, HDA PMID:26928762
- PST1: located in, HDA PMID:26928762
- PEP1: located in, HDA PMID:26928762
- PRD1: located in, IDA PMID:8218194
- SAG1: located in, HDA PMID:26928762
- AVT6: located in, IDA PMID:11274162
- FLO11: located in, HDA PMID:26928762
- NFG1: located in, HDA PMID:26928762
- URA8: located in, HDA PMID:26928762
- APE1: is active in, IBA | located in, IDA PMID:1400574; IEA
- PAU16: located in, HDA PMID:26928762
- BGL2: located in, HDA PMID:26928762
- YCL021W-A (uncharacterized protein): located in, HDA PMID:26928762
- ZRC1: located in, IDA PMID:9712830
- GAS2: located in, HDA PMID:26928762
- SOA1: located in, HDA PMID:26928762
- VCX1: located in, IDA PMID:8628289
- CRR1: located in, HDA PMID:26928762
- STA1: located in, IEA
- DIP5: located in, HDA PMID:26928762
- SNA3: located in, IDA PMID:22761830; IDA PMID:23708375
- PRY1: located in, HDA PMID:14562095
- CPS1: located in, HDA PMID:26928762
- CPR8 (peptidylprolyl isomerase family protein CPR8): located in, HDA PMID:14562095
- VTH1: located in, HDA PMID:26928762
- COS7: located in, HDA PMID:26928762
- JEN1: located in, HDA PMID:26928762
- COS1 (Cos1p): located in, HDA PMID:14562095; HDA PMID:26928762
- UIP5: located in, HDA PMID:26928762
- PHM6: located in, HDA PMID:14562095; HDA PMID:26928762
- COS6: located in, HDA PMID:14562095; HDA PMID:26928762
- YKT6: located in, IDA PMID:15723044
- TIR4: located in, HDA PMID:26928762
- ADP1: located in, HDA PMID:26928762
- YHL042W: located in, HDA PMID:26928762
- YLR297W: located in, HDA PMID:14562095
- RPP2B: located in, HDA PMID:26928762
- ZPS1: located in, HDA PMID:14562095
- PHM7: located in, HDA PMID:14562095
- SNG1: located in, HDA PMID:26928762
- RCR2 (Rcr2p): is active in, IDA PMID:32421152 | located in, HDA PMID:14562095; IDA PMID:17287526
- RPP1B: located in, HDA PMID:26928762
- MF(ALPHA)2: located in, HDA PMID:26928762
- HSV2: located in, IDA PMID:15155809
- DFP3: located in, HDA PMID:26928762
- CCW12: located in, HDA PMID:26928762
- YNL058C: is active in, IBA | located in, HDA PMID:14562095
- KTR3: located in, HDA PMID:14562095; HDA PMID:26928762
- TUL1: located in, HDA PMID:26928762
- YCL048W-A (uncharacterized protein): located in, HDA PMID:26928762
- YMR155W: located in, HDA PMID:26928762
- SPR2: located in, HDA PMID:26928762
- PRY2: located in, HDA PMID:14562095
- KCH1: located in, HDA PMID:14562095
- SCW4: located in, HDA PMID:26928762
- APE3: located in, HDA PMID:26928762; IDA PMID:8175799
- TNA1: located in, HDA PMID:26928762
- AIT1: located in, HDA PMID:14562095
- PEP4: is active in, IBA | located in, IDA PMID:23708375; HDA PMID:26928762; IEA
- HOR7: located in, HDA PMID:26928762
- FRE2: located in, HDA PMID:26928762
- CSH1: located in, HDA PMID:14562095; HDA PMID:26928762
- PAU6 (seripauperin PAU6): located in, HDA PMID:26928762
- SGA1: is active in, IBA | located in, IDA PMID:2493265; HDA PMID:26928762
- PLB3: located in, HDA PMID:26928762
- PRB1: located in, TAS PMID:2674123
- YDR262W: located in, HDA PMID:14562095
- PBI2: located in, NAS PMID:9015301
- HOL1: located in, HDA PMID:26928762
- ADG3: located in, HDA PMID:26928762
- SPO1: located in, HDA PMID:26928762
- FPR2: located in, HDA PMID:26928762
- PTR2: is active in, IBA | located in, HDA PMID:26928762
- SRF1: located in, HDA PMID:26928762
- MPH3: located in, HDA PMID:26928762
- YCK3: located in, IDA PMID:16301533
- AVT4: located in, IDA PMID:11274162
- DAL4: located in, HDA PMID:26928762
- GRX6: is active in, IBA | located in, HDA PMID:14562095; IDA PMID:23708375; HDA PMID:26928762
- SSH4: is active in, IBA | located in, IDA PMID:17287526
- CWP1: located in, HDA PMID:26928762
- ENB1: located in, HDA PMID:26928762
- PAU20: located in, HDA PMID:26928762
- YHC3: located in, IDA PMID:10319861; IDA PMID:9753630
- PHO8: located in, IEA
- CPR4: located in, HDA PMID:26928762
- AVT7: located in, IDA PMID:11274162; HDA PMID:26928762; IDA PMID:27246536
- YMR272W-B: located in, HDA PMID:26928762
- COS12: located in, HDA PMID:26928762
- PAU17: located in, HDA PMID:26928762
- YNR066C: located in, HDA PMID:26928762
- YDR248C: located in, HDA PMID:26928762
- ENA1: located in, HDA PMID:26928762
- AGA2: located in, HDA PMID:26928762
- WSC3: located in, HDA PMID:26928762
- BSD2: located in, IDA PMID:23708375; HDA PMID:26928762
- TOS1: located in, HDA PMID:14562095
- PAU22 (seripauperin PAU22): located in, HDA PMID:26928762
- PAU10: located in, HDA PMID:26928762
- GRX7 (glutathione-disulfide reductase GRX7): is active in, IBA | located in, HDA PMID:14562095
- APE4: is active in, IBA | located in, IEA
- VLD1: located in, HDA PMID:14562095
- MPD1: located in, HDA PMID:14562095
- ITR2: located in, HDA PMID:26928762
- MID2: located in, HDA PMID:26928762
- HXT2: located in, HDA PMID:26928762
- DCR2: located in, HDA PMID:26928762
- IRC8: located in, HDA PMID:26928762
- KRE9: located in, HDA PMID:26928762
- COS2: located in, HDA PMID:14562095; HDA PMID:26928762
- IZH2: located in, HDA PMID:26928762
- YHL008C: located in, HDA PMID:14562095
- VPS33: is active in, IBA | located in, IDA PMID:11853670
- VPH1: located in, IDA PMID:11853670
- CSG2 (mannosylinositol phosphorylceramide synthase regulatory subunit): located in, HDA PMID:26928762
- OPY2: located in, HDA PMID:14562095
- TIR3: located in, HDA PMID:26928762
- ITR1 (myo-inositol transporter ITR1): located in, HDA PMID:26928762
- TPN1: located in, HDA PMID:26928762
- YOR292C: located in, HDA PMID:14562095
- SLG1: located in, HDA PMID:26928762
- URA7: located in, HDA PMID:26928762
- HXT17: located in, HDA PMID:26928762
- KEX2: located in, HDA PMID:26928762
- VAM6: located in, IDA PMID:11853670
- MUP3: located in, HDA PMID:26928762
- IZH4: located in, HDA PMID:26928762
- THI74: located in, HDA PMID:26928762
- HXT10: located in, HDA PMID:26928762
- KTR4: located in, HDA PMID:26928762
- SPR1 (glucan 1,3-beta-glucosidase): located in, HDA PMID:26928762
- BOR1: is active in, IBA | located in, IDA PMID:16565073
- FIT3: located in, HDA PMID:26928762
- FIG1: located in, HDA PMID:26928762
- PHO12: located in, HDA PMID:14562095
- GAS3: located in, HDA PMID:26928762
- RSB1: is active in, IBA | located in, HDA PMID:26928762
- PAU5: located in, HDA PMID:26928762
- FET4: located in, HDA PMID:26928762
- YCR101C: located in, HDA PMID:26928762
- NPC2: located in, HDA PMID:14562095; HDA PMID:26928762
- SIP1: located in, IDA PMID:11331606
- FRE6: located in, HDA PMID:14562095; HDA PMID:26928762
- TIR2: located in, HDA PMID:26928762
- GIT1: located in, HDA PMID:26928762

Genes annotated directly: is active in, IBA (4):
EAR1 PRM5 TRE2 VPS70

Complexes and other annotated entities (2):
- LMA1 complex, TRX1 variant: located in, NAS PMID:9015301
- LMA1 complex, TRX2 variant: located in, NAS PMID:9015301

Further genes annotated to more specific terms (177):
AGP2, AMS1, ATG14, ATG18, ATG21, ATG22, ATG8, AVT5, BPH1, BPT1, CDC42, CDC55, CIN10, CSC1, CTR2, CVM1, DAP2, DPP1, DSC3, EGH1, EGO2, EMP47, EMP70, ENV7, FAB1,
FAT1, FCY2, FET5, FIG4, FRE8, FTH1, FUN26, GAP1, GMC1, GTR1, GTR2, HES1, ICY1, IML1, INP54, IVY1, KOG1, KRE2, KTD1, LSB6, MAM3, MCH1, MCH4, MEH1, MMS2,
MNR2, MNT2, MON1, MSB3, MTC5, MYO2, NCR1, NFT1, NHX1, NYV1, PEP12, PEP3, PEP5, PEP8, PER1, PFF1, PHO91, PIB1, PIB2, PIN2, PMC1, PMP2, RHO1, RHO5, RIM9,
RMD1, RSN1, RTC2, RTC5, SCH9, SCP160, SEC17, SEC24, SEC9, SFH5, SLM4, SMF3, SNA2, SNA4, SNX3, SSA1, SSA2, SSO1, STV1, SYG1, TAG1, TCO89, TEF1, TEF2, TFS1,
TMN2, TMS1, TOR1, TOR2, TPO1, TPO2, TPO3, TPO4, UBC13, UGA4, UIP3, VAC14, VAC17, VAC7, VAC8, VAM10, VAM3, VAM7, VBA1, VBA2, VBA3, VBA4, VHC1, VMA1, VMA10,
VMA13, VMA16, VMA2, VMA3, VMA4, VMA5, VMA6, VMA7, VMA8, VMA9, VMR1, VOA1, VPS1, VPS15, VPS16, VPS3, VPS30, VPS34, VPS35, VPS38, VPS41, VPS60, VPS62, VPS68, VPS73,
VTC1, VTC2, VTC3, VTC4, VTC5, VTI1, VVS1, YCF1, YCR023C, YCX1, YDC1, YDL199C, YGL114W, YJL163C, YJR124C, YML018C, YNL234W, YOL075C, YPK9, YPL162C, YPQ1, YPQ2, YPR170W-B, YPT10, YPT52,
YSP3, ZRT3
